BTF3L4 (Homo sapiens): relations recorded in curated interaction databases

BTF3L4 interacts with ACRBP (BioGRID) [PMID 33961781]; ADSL (BioGRID) [PMID 22863883]; AHR (BioGRID) [PMID 33961781]; ANAPC16 (BioGRID) [PMID 33961781]; ANKRD49 (BioGRID) [PMID 33961781]; ARIH1 (BioGRID) [PMID 22863883]; ARPC1B (BioGRID) [PMID 22863883]; ARPC5 (BioGRID) [PMID 22863883]; ATP5PB (BioGRID) [PMID 33961781]; ATP6V0A1 (BioGRID) [PMID 33961781]; BAG1 (BioGRID) [PMID 34428256]; BBS1 (BioGRID) [PMID 33961781]; BICD1 (BioGRID) [PMID 28718761]; BRD4 (BioGRID) [PMID 32416067]; BTF3 (BioGRID) [PMID 26344197, 33644029]; CAB39L (BioGRID) [PMID 33961781]; CES2 (BioGRID) [PMID 33961781]; CSNK2A1 (BioGRID) [PMID 35271311]; CTNNA3 (BioGRID) [PMID 33961781]; DCTN1 (IntAct/BioGRID) [PMID 26638075]; DNAJC8 (BioGRID) [PMID 33961781]; DOK4 (BioGRID) [PMID 33961781]; DR1 (BioGRID) [PMID 22863883]; DYNC1I1 (BioGRID) [PMID 28718761]; DYNC1I2 (BioGRID) [PMID 28718761].
BTF3L4 interacts with DYNC1LI2 (BioGRID) [PMID 28718761]; DYNLT1 (BioGRID) [PMID 28718761]; EFTUD2 (BioGRID) [PMID 28515276]; ELAVL1 (BioGRID) [PMID 19322201]; ESR1 (IntAct/BioGRID) [PMID 31527615]; FCGRT (BioGRID) [PMID 33961781]; FGB (BioGRID) [PMID 33961781]; GATAD2A (BioGRID) [PMID 33961781]; GOPC (BioGRID) [PMID 22863883]; HECTD1 (BioGRID) [PMID 22863883]; HNRNPL (BioGRID) [PMID 28611215]; HNRNPU (BioGRID) [PMID 26344197]; HSF1 (BioGRID) [PMID 22863883]; IST1 (BioGRID) [PMID 22863883]; KCNJ2 (IntAct) [PMID 32541000]; MAPT (IntAct) [PMID 35063084]; MED17 (BioGRID) [PMID 33961781]; METAP1 (BioGRID) [PMID 33961781]; MILR1 (BioGRID) [PMID 33961781]; MND1 (BioGRID) [PMID 33961781]; MRPS18C (BioGRID) [PMID 33961781]; NAA40 (BioGRID) [PMID 33916271]; NACA (BioGRID) [PMID 26344197, 30948508, 33961781]; NACA2 (BioGRID) [PMID 22939629, 33961781]; NACA4P (BioGRID) [PMID 22939629].
BTF3L4 interacts with NACAD (BioGRID) [PMID 33961781]; NAPG (BioGRID) [PMID 33961781]; NCBP3 (IntAct) [PMID 26382858]; NOTCH3 (BioGRID) [PMID 25356737]; NT5C2 (BioGRID) [PMID 22863883]; NTNG1 (BioGRID) [PMID 33961781]; OXSR1 (BioGRID) [PMID 22863883]; PHKA2 (BioGRID) [PMID 33961781]; PLIN3 (BioGRID) [PMID 22863883]; PMAIP1 (BioGRID) [PMID 32913203]; POLA1 (BioGRID) [PMID 33961781]; POLR3K (BioGRID) [PMID 33961781]; PRIM1 (BioGRID) [PMID 33961781]; PRIM2 (BioGRID) [PMID 33961781]; PSPC1 (BioGRID) [PMID 35271311]; PTGES2 (BioGRID) [PMID 33961781]; RABGGTA (BioGRID) [PMID 33961781]; RNF31 (BioGRID) [PMID 33961781]; RPL31 (BioGRID) [PMID 34079125]; RPS16 (BioGRID) [PMID 35271311]; RYBP (BioGRID) [PMID 33961781]; SLC25A41 (IntAct/BioGRID) [PMID 26186194, 28514442]; SMAD4 (BioGRID) [PMID 33961781]; SMYD2 (IntAct/BioGRID) [PMID 32296183]; SNX27 (BioGRID) [PMID 34315543].
BTF3L4 interacts with SPRTN (BioGRID) [PMID 33961781]; STAU1 (BioGRID) [PMID 29395067]; STRN3 (BioGRID) [PMID 33961781]; TPD52L2 (BioGRID) [PMID 22863883]; TRIM67 (BioGRID) [PMID 36215168]; TXLNA (IntAct/BioGRID) [PMID 25416956, 32296183]; TXLNB (IntAct/BioGRID) [PMID 25416956]; UBE3A (BioGRID) [PMID 22863883]; UNC45A (BioGRID) [PMID 33961781]; ZBTB2 (BioGRID) [PMID 33961781]; ZNF174 (BioGRID) [PMID 33961781].